Compound: L741742
Species: Homo sapiens
Database: Probes & Drugs

Targets (12):
- ALDH1A1 (aldehyde dehydrogenase 1 family member A1): biochemical pActivity 7.15
- CYP1A2 (cytochrome P450 family 1 subfamily A member 2): biochemical pActivity 4.6
- CYP2D6 (cytochrome P450 family 2 subfamily D member 6 (gene/pseudogene)): biochemical pActivity 5.8
- CYP3A4 (cytochrome P450 family 3 subfamily A member 4): biochemical pActivity 4.8
- DRD2 (dopamine receptor D2): biochemical pActivity 4.72
- DRD3 (dopamine receptor D3): biochemical pActivity 6.22; cellular pActivity 6.11
- DRD4 (dopamine receptor D4): antagonist; biochemical pActivity 8.5; cellular pActivity 8.46
- RORC (RAR related orphan receptor C): biochemical pActivity 4.45
- SCN1A (sodium voltage-gated channel alpha subunit 1): biochemical pActivity 5.72
- SCN2A (sodium voltage-gated channel alpha subunit 2): biochemical pActivity 5.72
- SCN3A (sodium voltage-gated channel alpha subunit 3): biochemical pActivity 5.72
- TSHR (thyroid stimulating hormone receptor): biochemical pActivity 4.5
